Organism: Homo sapiens
Source: Gene Ontology annotations
Aspect: cellular component
Evidence codes: IDA direct assay; IPI physical interaction

Genes annotated directly (4):
- C3 (complement C3): part of, IDA PMID:12878586; IDA PMID:18204047; IDA PMID:3874204; IDA PMID:6611150; 1 more
- C4A (complement C4A (Chido/Rodgers blood group)): part of, IDA PMID:12878586; IDA PMID:14561755; IDA PMID:18204047; IDA PMID:27252379; 1 more
- C2 (complement C2): part of, IDA PMID:12878586; IDA PMID:14561755; IDA PMID:18204047; IDA PMID:27252379; 4 more
- C4B (complement C4B (Chido/Rodgers blood group)): part of, IPI PMID:6906228

GO term: classical-complement-pathway C3/C5 convertase complex
A heterodimeric protein complex that catalyzes the cleavage of complement components C3 and C5, and acts in the classical pathway of complement activation; consists of one monomer of C2a and one monomer of C4b; C2a is the catalytic subunit, but cannot catalyze cleavage alone.
Identifier: GO:0005601
Parent terms: is a extracellular protein-containing complex; is a catalytic complex
